Organism: Bos taurus
Source: Gene Ontology annotations
Aspect: biological process
Evidence codes: ISS sequence or structural similarity

Genes annotated directly (1):
- FUT7 (fucosyltransferase 7): involved in, ISS

Further genes annotated to more specific terms (1):
ZP3

GO term: regulation of type IV hypersensitivity
Any process that modulates the frequency, rate, or extent of type IV hypersensitivity, a type of inflammatory response.
Identifier: GO:0001807
Parent terms: is a regulation of T cell mediated immunity; is a regulation of hypersensitivity
Regulates: regulates type IV hypersensitivity
Child terms with annotated genes: positive regulation of type IV hypersensitivity (1)
